positive regulation by virus of viral protein levels in host cell
Bos taurus, Gene Ontology annotations

Any process where the infecting virus increases the levels of viral proteins in a cell.

Identifier: GO:0046726
Synonyms: positive regulation of viral protein levels; up regulation of viral protein levels in host cell; up-regulation of viral protein levels in host cell; upregulation of viral protein levels in host cell
Parent terms: is a regulation by virus of viral protein levels in host cell; is a positive regulation of viral process
Aspect: biological process
Evidence codes: IEA electronic annotation

Genes annotated directly (1):
- TBC1D20 (TBC1 domain family member 20): involved in, IEA
